leukostasis
Mus musculus, Alliance of Genome Resources disease annotations

Abnormal intravascular leukocyte aggregation and clumping often seen in leukemia patients. The brain and lungs are the two most commonly affected organs. This acute syndrome requires aggressive cytoreductive modalities including chemotherapy and/or leukophoresis. It is differentiated from LEUKEMIC INFILTRATION which is a neoplastic process where leukemic cells invade organs.

Identifier: DOID:12986
Synonyms: Leukostases; Leukostasis Syndrome; Leukostasis Syndromes
Parent terms: is a leukocyte disease
Evidence codes: IEA electronic annotation

Associated genes (2):
- Ace (angiotensin I converting enzyme): implicated via orthology, IEA based on Ace (Rno)
- Serpinf1 (serine (or cysteine) peptidase inhibitor, clade F, member 1): implicated via orthology, IEA based on SERPINF1 (Hsa)
